Transcription factor: TIGD2 (tigger transposable element derived 2)
Species: Homo sapiens
Database: ChEA3 tissue library, colon
Content: genes co-expressed with the factor in samples of this tissue

Co-expressed genes (300):
SPRTN, SDAD1, PTPDC1, OGFOD1, DDX20, NDC1, METAP1, PKN2, ANAPC10, TTLL4, SLC25A15, GTF2E1, ECD, PIBF1, COA4, MFSD8, METTL14, NOL7, TBC1D31, TMEM69, DR1, EIF2B1, POLE2, COPS5, EXOSC3,
ARL6IP6, ERCC8, ZNF507, CCNT2, CAAP1, SBDSP1, ORC3, ZNF232, NAA16, FSAF1, CWC22, TMEM70, BFAR, EMC4, BLOC1S4, SMIM15, CEBPG, ATF1, TMED5, OXNAD1, CACUL1, GARIN5A, ABHD13, ZFR, SLC29A3,
CTC-487M23.8, POMK, MRFAP1L1, SOCS4, ZNF226, GSS, GRHL2, BOLA3, TENT2, RP11-77K12.1, DPY19L2P3, GMCL1, PRPF40A, C14orf119, CHAC2, RP11-244H3.4, POLR2I, NELFE, PEX14, DUS4L, TMEM183A, PLRG1, RP11-196G11.1, OTUB1, ISCA1,
PSMD10, ZNF576, RETREG3, STAM2, ACP1, INTS4, NDUFA7, SAAL1, FPGT, ABCC11, NDUFC2-KCTD14, PLPP6, SPA17, MRPL43, DYNLT2, DTNBP1, GTF3C5, RBIS, F8A3, TMEM230, UBA5, SRPRB, ATP6AP1, COMMD7, AL358852.1,
PIN1, AIFM2, PDCL3, C19orf53, CAMTA1, LONRF3, RP11-474G23.1, POU2F1, SNRNP40, TTC17, UBQLN4, TRIP4, RSBN1L, RP11-561C5.4, ATP7A, ALG6, TMLHE, PIP4K2C, DMAC1, PPP1R7, AK8, RAD51B, CDPF1, C1orf74, ATP5PF,
METTL15, SNAPC2, COMMD10, HAUS7, RP11-80H5.5, PIGF, ANKMY1, ADRM1, GATB, MTRR, ZNF687, RP11-20I23.3, MIX23, POLR2D, PRSS3, CISD1, HSPA9, EIF4G2, ZNF346, ZNHIT6, FARS2, METTL5, OSGEPL1, AUP1, ZNF691,
CPSF4, ADGRF3, CDADC1, PCTP, TIMM8A, RP11-849H4.2, ZFP64, TBP, SARNP, C1orf52, UFM1, SH3BGRL3, PIK3R2, LRRC24, TCERG1, MCEE, AC104532.2, NUDT16L2P, HIBADH, MORN2, EEF1E1, TRMT11, ATAT1, DDX49, ATP23,
C1orf210, TMEM187, TMSB4XP4, PRMT3, MARCHF3, MPV17, ZNF606, SUPT3H, BBS1, AC241585.1, C10orf95, OSGIN1, ZNF706, BRME1, TMEM143, TSLIG1, TIGAR, DNAJC15, DCAF6, NABP2, PMF1-BGLAP, ETFRF1, DCAKD, PEX16, NDUFB6,
SLC25A3, RPA3, PIK3R4, YIPF5, RBX1, DDX12P, RP11-371E8.4, MRPL36, PBDC1, MINPP1, WASH3P, PSMD4, RTRAF, HAUS2, TBCA, ALDH3A2, EWSR1, LLPH, IFT74, TTC33, NPHP3-ACAD11, POLR2K, HDAC2, MAT2B, KRT8,
PLPBP, H2BC7, PDSS2, CCDC159, MANSC1, DCUN1D1, UBE2E2, ZNF45, ZNG1F, DFFB, NDUFA12, NRF1, ABHD14B, DAD1, MSL2, CKS1B, ZNRF2, SNX8, MRPL44, ASCC1, OST4, C19orf67, AC011513.3, AC004980.7, GGCT,
GCFC2, ATP5MJ, IQSEC2, RIT1, ERI2, RP11-1134I14.2, PSTK, CENPM, KGD4, DNAJC19, RP1-34B20.21, MED7, COPZ1, CHMP6, COPE, C2orf76, LSM6, COX6C, GOLGA7, BORCS8-MEF2B, DYNLRB1, GALT, UBE2L5, FLAD1, GLRX2,
BTD, BRK1, C12orf43, SUB1, RP11-977G19.10, DHX16, GOSR2, DOP1A, CPSF3, MCTS1, KCTD14, RNF5, STOML2, MIF4GD, NOL11, RP11-449H3.3, MIPEP, NR2C1, PEDS1, CH507-9B2.1, RP4-613B23.5, TPM3, RPP25L, RAB7A, REEP4
